symptomatic seizures
Homo sapiens, Harmonizome dataset HPO Gene-Disease Associations

A seizure that occurs in the context of a brain insult (systemic, toxic, or metabolic) and may not recur when the underlying cause has been removed or the acute phase has elapsed. (Human Phenotype Ontology, HP_0011145)

Link: http://compbio.charite.de/hpoweb/showterm?id=HP:0011145
Set type: phenotype
Association: gene-phenotype associations by mapping disease genes to disease phenotypes
Measurement: association by data aggregation

Genes (11):
- ABCC8 (ATP binding cassette subfamily C member 8)
- CYP27B1 (cytochrome P450 family 27 subfamily B member 1)
- GCK (glucokinase)
- GLUD1 (glutamate dehydrogenase 1)
- HADH (hydroxyacyl-CoA dehydrogenase)
- INSR (insulin receptor)
- POMC (proopiomelanocortin)
- PROP1 (PROP paired-like homeobox 1)
- SLC16A1 (solute carrier family 16 member 1)
- TBCE (tubulin folding cofactor E)
- VDR (vitamin D receptor)
